Gene set: SK-MEL-1
Species: Homo sapiens
Database: Harmonizome dataset COSMIC Cell Line Gene CNV Profiles
Set type: cell line
Association: gene-cell line associations by copy number variation of gene across cell lines
Measurement: copy number variation by microarray

High copy number (61):
- ULK1 (unc-51 like autophagy activating kinase 1)
- MMP17 (matrix metallopeptidase 17)
- SFSWAP (splicing factor SWAP)
- PUS1 (pseudouridine synthase 1)
- LOC338797
- EP400P1 (EP400 pseudogene 1)
- STX2 (syntaxin 2)
- ADGRD1 (adhesion G protein-coupled receptor D1)
- SNORA49 (small nucleolar RNA, H/ACA box 49)
- RIMBP2 (RIMS binding protein 2)
- RAN (RAN, member RAS oncogene family)
- EP400 (E1A binding protein p400)
- SLC16A7 (solute carrier family 16 member 7)
- SLC6A12 (solute carrier family 6 member 12)
- SLC6A13 (solute carrier family 6 member 13)
- IQSEC3 (IQ motif and Sec7 domain ArfGEF 3)
- LOC574538
- GALNT8 (polypeptide N-acetylgalactosaminyltransferase 8)
- AKAP3 (A-kinase anchoring protein 3)
- NDUFA9 (NADH:ubiquinone oxidoreductase subunit A9)
- RAD51AP1 (RAD51 associated protein 1)
- FGF6 (fibroblast growth factor 6)
- DYRK4 (dual specificity tyrosine phosphorylation regulated kinase 4)
- FERRY3 (FERRY endosomal RAB5 effector complex subunit 3)
- CCDC77 (coiled-coil domain containing 77)
- KDM5A (lysine demethylase 5A)
- FGF23 (fibroblast growth factor 23)
- MARS1 (methionyl-tRNA synthetase 1)
- WNK1 (WNK lysine deficient protein kinase 1)
- CCND2 (cyclin D2)
- MBD6 (methyl-CpG binding domain protein 6)
- RAD52 (RAD52 DNA repair protein)
- DDIT3 (DNA damage inducible transcript 3)
- TIGAR (TP53 induced glycolysis regulatory phosphatase)
- ATP23 (ATP23 metallopeptidase and ATP synthase assembly factor homolog)
- DCTN2 (dynactin subunit 2)
- LOC100506844
- CTDSP2 (CTD small phosphatase 2)
- MIR26A2 (microRNA 26a-2)
- EEF1AKMT3 (EEF1A lysine methyltransferase 3)
- MARCHF9 (membrane associated ring-CH-type finger 9)
- AVIL (advillin)
- TSFM (Ts translation elongation factor, mitochondrial)
- CYP27B1 (cytochrome P450 family 27 subfamily B member 1)
- PIP4K2C (phosphatidylinositol-5-phosphate 4-kinase type 2 gamma)
- DTX3 (deltex E3 ubiquitin ligase 3)
- METTL1 (methyltransferase 1, tRNA methylguanosine)
- TSPAN31 (tetraspanin 31)
- ARHGEF25 (Rho guanine nucleotide exchange factor 25)
- AGAP2 (ArfGAP with GTPase domain, ankyrin repeat and PH domain 2)
- SLC26A10P (solute carrier family 26 member 10, pseudogene)
- AGAP2-AS1 (AGAP2 antisense RNA 1)
- CDK4 (cyclin dependent kinase 4)
- B4GALNT1 (beta-1,4-N-acetyl-galactosaminyltransferase 1)
- FBXL7 (F-box and leucine rich repeat protein 7)
- NINJ2 (ninjurin 2)
- LOC100049716
- B4GALNT3 (beta-1,4-N-acetyl-galactosaminyltransferase 3)
- KIF5A (kinesin family member 5A)
- ERC1 (ELKS/RAB6-interacting/CAST family member 1)
- OS9 (OS9 endoplasmic reticulum lectin)

Low copy number (6):
SNORD90, PDCL, RC3H2, OR2T34, OR2T11, OR2T10
